Dorsal Inhibitory Neuron 6, spinal cord
Homo sapiens, Human Reference Atlas ASCT+B tables

Located in: lumbar spinal cord dorsal horn
Organ: spinal cord
References: https://doi.org/10.1016/j.neuron.2023.01.007

Gene markers (3):
PDYN, RORB, SULF1
